GO term: 3-oxo-5-alpha-steroid 4-dehydrogenase activity
Species: Xenopus laevis
Database: Gene Ontology annotations
Description: Catalysis of the reaction: a 3-oxo-5-alpha-steroid + acceptor = a 3-oxo-delta(4)-steroid + reduced acceptor.
Identifier: GO:0003865
Parent terms: is a steroid dehydrogenase activity, acting on the CH-CH group of donors
Child terms with annotated genes: 3-oxo-5-alpha-steroid 4-dehydrogenase (NADP+) activity (5)
Aspect: molecular function
Evidence codes: IEA electronic annotation

Genes annotated directly (3):
- srd5a2.S (steroid 5 alpha-reductase 2 S homeolog): enables, IEA
- srd5a1.S (steroid-5-alpha-reductase, alpha polypeptide 1 (3-oxo-5 alpha-steroid delta 4-dehydrogenase alpha 1) S homeolog): enables, IEA
- srd5a2.L (steroid 5 alpha-reductase 2 L homeolog): enables, IEA

Further genes annotated to more specific terms (2):
- srd5a3.L (steroid 5 alpha-reductase 3 L homeolog)
- srd5a3.S (steroid 5 alpha-reductase 3 S homeolog)
